phosphoribosylpyrophosphate synthetase superactivity
Xenopus laevis, Alliance of Genome Resources disease annotations

An inherited metabolic disorder characterized by increased synthesis of phosphoribosylpyrophosphate resulting in increased production of uric acid and purine that has material basis in X-linked recessive inheritance of mutations in PRPS1 on Xq22.3 that result in increased activity of the gene. The mild form of the disease has late-juvenile or early adult onset while the more severe form has infantile or early-childhood onset.

Identifier: DOID:0111260
Synonyms: gout, PRPS-related; PRPP synthetase superactivity; PRPS1 superactivity
Parent terms: is a X-linked recessive disease; is a purine-pyrimidine metabolic disorder
Evidence codes: IEA electronic annotation

Associated genes (1):
- prps1.L (phosphoribosyl pyrophosphate synthetase 1 L homeolog): implicated via orthology, IEA based on PRPS1 (Hsa)
